Organism: Mus musculus
Source: miEAA, miRWalk GO mature

microRNAs (9):
mmu-miR-124-3p, mmu-miR-149-5p, mmu-miR-17-5p, mmu-miR-181a-5p, mmu-miR-19b-3p, mmu-miR-297a-5p, mmu-miR-30e-5p, mmu-miR-758-3p, mmu-miR-9-5p

microRNA set: GO0042577 lipid phosphatase activity
